Organism: Homo sapiens
Source: Gene Ontology annotations
Aspect: biological process
Evidence codes: IEA electronic annotation

Genes annotated directly (1):
- SLC7A10 (solute carrier family 7 member 10): involved in, IEA

GO term: positive regulation of synaptic transmission, glycinergic
Any process that activates or increases the frequency, rate or extent of glycinergic synaptic transmission. Glycinergic synaptic transmission is the process of communication from a neuron to another neuron across a synapse using the neurotransmitter glycine.
Identifier: GO:0060094
Synonyms: positive regulation of glycinergic synaptic transmission
Parent terms: is a positive regulation of synaptic transmission; is a regulation of synaptic transmission, glycinergic
Regulates: positively regulates synaptic transmission, glycinergic
